GO term: high-density lipoprotein particle clearance
Species: Homo sapiens
Database: Gene Ontology annotations
Description: The process in which a high-density lipoprotein particle is removed from the blood via receptor-mediated endocytosis and its constituent parts degraded.
Identifier: GO:0034384
Synonyms: HDL clearance
Parent terms: is a plasma lipoprotein particle clearance
Aspect: biological process
Evidence codes: IBA biological aspect of ancestor; IC inferred by curator; IDA direct assay; IEA electronic annotation; IMP mutant phenotype; ISS sequence or structural similarity

Genes annotated directly (7):
- LDLR (low density lipoprotein receptor): involved in, IEA
- APOA1 (apolipoprotein A1): involved in, IC PMID:12651854
- APOC2 (apolipoprotein C2): involved in, IMP PMID:15778093; IBA
- APOM (apolipoprotein M): involved in, IBA; IEA; ISS PMID:15793583
- APOE (apolipoprotein E): involved in, IDA PMID:210175
- APOA2 (apolipoprotein A2): involved in, IDA PMID:10764676
- SCARB1 (scavenger receptor class B member 1): involved in, IDA PMID:23459944; IDA PMID:9211901
